Organism: Mus musculus
Source: Alliance of Genome Resources disease annotations
Evidence codes: IEA electronic annotation; TAS traceable author statement

Associated genes (1):
- Gnmt: implicated, TAS (Gnmt<tm1Cwa>) PMID:16779654; TAS (Gnmt<tm1Ymac>) PMID:17937387 | implicated via orthology, IEA based on GNMT (Hsa)

Disease: glycine N-methyltransferase deficiency
A hypermethioninemia characterized by autosomal recessive inheritance of persistent isolated hypermethioninemia without cystathionine beta-synthase deficiency, tyrosinemia type I, or liver disease that has material basis in homozygous or compound heterozygous mutation in the GNMT gene on chromosome 6p21.
Identifier: DOID:0111037
Synonyms: GNMT deficiency; GNMT-related condition; hypermethioninemia due to glycine N-methyltransferase deficiency; hypermethioninemia due to GNMT deficiency
Parent terms: is a hypermethioninemia
